phyllome development
Arabidopsis thaliana, Gene Ontology annotations

The process whose specific outcome is the progression of a phyllome over time, from its formation to the mature structure. A phyllome is a collective term for all the different types of leaves appearing on plants.

Identifier: GO:0048827
Parent terms: is a plant organ development; part of shoot system development
Child terms with annotated genes: bract development (4); leaf development (354); carpel development (85); petal development (20); sepal development (5); stamen development (105)
Aspect: biological process
Further genes annotated only to more specific terms: 512
Evidence codes: IEA electronic annotation; IGI genetic interaction; IMP mutant phenotype

Genes annotated directly (5):
- BNS (bonsai): acts upstream of or within, IMP PMID:17627280
- CLPS3 (CLP-similar protein 3): acts upstream of or within, IMP PMID:18971429
- DCAF1 (DDB1-CUL4 associated factor 1): acts upstream of or within, IMP PMID:18552200
- PID (Protein kinase superfamily protein): acts upstream of or within, IGI with YUC1, YUC4 PMID:18000043
- RPT2a (regulatory particle AAA-ATPase 2A): acts upstream of or within, IMP PMID:15073153

Genes annotated directly: involved in, IEA (8):
BEL1, BLH2, BLH4, ER, ERL1, ERL2, JAG, NUB
